# thrombophilia due to thrombomodulin defect

Organism: Drosophila melanogaster
Source: Alliance of Genome Resources disease annotations
Evidence codes: IEA electronic annotation

A thrombophilia characterized by increased risk of developing arterial but not venous thrombosis that has material basis in mutation in the THBD gene on chromosome 20p11.21.

Associated genes (2):
- knk (knickkopf): implicated via orthology, IEA based on THBD (Hsa)
- CG34355 (uncharacterized protein): implicated via orthology, IEA based on THBD (Hsa)

Identifier: DOID:0111908
Synonyms: THBD-related bleeding disorder; THBD-related coagulopathy; THPH12; thrombomodulin-related bleeding disorder; thrombomodulin-related coagulopathy
Parent terms: is a autosomal genetic disease; is a thrombophilia
